GO0030903 notochord development
Mus musculus, miEAA, miRWalk GO mature

microRNAs (2):
mmu-miR-15a-5p, mmu-miR-16-5p
